Organism: Drosophila melanogaster
Source: Alliance of Genome Resources disease annotations
Evidence codes: IEA electronic annotation

Associated genes (1):
- Itpr (Inositol 1,4,5,-trisphosphate receptor): implicated via orthology, IEA based on ITPR2 (Hsa), Itpr2 (Mmu)

Disease: isolated anhidrosis with normal sweat glands
An anhidrosis that has material basis in homozygous mutation in the ITPR2 gene on chromosome 12p11.
Identifier: DOID:0060603
Synonyms: ANHD; Dann-Epstein-Sohar syndrome; ITPR2-RELATED CONDITION
Parent terms: is a anhidrosis
